hypomyelinating leukodystrophy 12
Homo sapiens, Rat Genome Database disease ontology annotations

A hypomyelinating leukodystrophy characterized by autosomal recessive inheritance of severely delayed or even lack of psychomotor development that becomes apparent in the first months of life, acquired microcephaly and delayed myelination that has material basis in homozygous mutation in the VPS11 gene on chromosome 11q23.

Identifier: DOID:0060796
Synonyms: HLD12; neuroaxonal dystrophy, VPS11-related
Parent terms: is a autosomal recessive disease; is a hypomyelinating leukodystrophy
Evidence codes: IAGP association of genotype and phenotype

Genes annotated directly (1):
- VPS11 (VPS11 core subunit of CORVET and HOPS complexes): IAGP from ClinVar; IAGP from OMIM; IAGP from ClinVar PMID:25741868
